# abnormal hippocampal commissure morphology

Organism: Mus musculus (genes given as human orthologs)
Source: Harmonizome dataset MPO Gene-Phenotype Associations
Set type: phenotype
Association: gene-phenotype associations from phenotyping studies of knockout mice
Measurement: association by various assays depending on phenotype

any structural anomaly of the triangular subcallosal plate of commissural fibers resulting from the converging of the right and left fornix bundles which exchange numerous fibers and which curve back in the contralateral fornix to end in the hippocampus of the opposite side (Mammalian Phenotype Ontology, MP_0008221)

Genes (24):
- APP (amyloid beta precursor protein)
- ARHGAP35 (Rho GTPase activating protein 35)
- ARX (aristaless related homeobox)
- BHLHE22 (basic helix-loop-helix family member e22)
- CABLES1 (Cdk5 and Abl enzyme substrate 1)
- DCC (DCC netrin 1 receptor)
- DCLK1 (doublecortin like kinase 1)
- DRAXIN (dorsal inhibitory axon guidance protein)
- ENAH (ENAH actin regulator)
- FGF2 (fibroblast growth factor 2)
- GLI3 (GLI family zinc finger 3)
- HESX1 (HESX homeobox 1)
- LHX5 (LIM homeobox 5)
- MAP1B (microtubule associated protein 1B)
- MARCKS (myristoylated alanine rich protein kinase C substrate)
- NDST1 (N-deacetylase and N-sulfotransferase 1)
- NFIA (nuclear factor I A)
- NR2F1 (nuclear receptor subfamily 2 group F member 1)
- NTN1 (netrin 1)
- PRDM8 (PR/SET domain 8)
- ROBO1 (roundabout guidance receptor 1)
- SOX3 (SRY-box transcription factor 3)
- USP14 (ubiquitin specific peptidase 14)
- ZNF423 (zinc finger protein 423)

Link: http://www.informatics.jax.org/searches/Phat.cgi?id=MP:0008221
